Organism: Homo sapiens
Source: Harmonizome dataset CTD Gene-Disease Associations
Set type: disease
Association: gene-disease associations by manual literature curation
Measurement: association by literature curation

Genes (10):
LRP4, RUNX2, TMCO1, MSX1, PAX6, FGFR2, SLC39A13, ANKH, PITX2, TBX3

Gene list: Tooth Abnormalities
Link: http://ctdbase.org/detail.go?type=disease&acc=MESH:D014071
